Gene list: Macacine alphaherpesvirus 1 envelope glycoprotein L (gene: UL1)
Species: Homo sapiens
Database: Enrichr library Virus-Host PPI P-HIPSTer 2020
Set type: human proteins that interact, or are predicted to interact, with a virus or viral protein
Resource: http://phipster.org/

Genes (17):
- BAG3 (BAG cochaperone 3)
- CTNNB1 (catenin beta 1)
- ELAVL1 (ELAV like RNA binding protein 1)
- FN1 (fibronectin 1)
- GRB2 (growth factor receptor bound protein 2)
- GSK3B (glycogen synthase kinase 3 beta)
- MSN (moesin)
- SFN (stratifin)
- SRC (SRC proto-oncogene, non-receptor tyrosine kinase)
- STAT1 (signal transducer and activator of transcription 1)
- STAT3 (signal transducer and activator of transcription 3)
- YWHAB (tyrosine 3-monooxygenase/tryptophan 5-monooxygenase activation protein beta)
- YWHAE (tyrosine 3-monooxygenase/tryptophan 5-monooxygenase activation protein epsilon)
- YWHAG (tyrosine 3-monooxygenase/tryptophan 5-monooxygenase activation protein gamma)
- YWHAH (tyrosine 3-monooxygenase/tryptophan 5-monooxygenase activation protein eta)
- YWHAQ (tyrosine 3-monooxygenase/tryptophan 5-monooxygenase activation protein theta)
- YWHAZ (tyrosine 3-monooxygenase/tryptophan 5-monooxygenase activation protein zeta)
